Organism: Homo sapiens
Source: DSigDB
Evidence: kinase inhibitor profiling, MRC panel

Targets (8):
- CLK2 (CDC like kinase 2): 14.0% of control activity at 1.00uM; 12.0% of control activity at 10.00uM
- GSK3B (glycogen synthase kinase 3 beta): 15.0% of control activity at 1.00uM
- IGF1R (insulin like growth factor 1 receptor): 10.0% of control activity at 1.00uM; 6.0% of control activity at 10.00uM
- INSR (insulin receptor): 13.0% of control activity at 10.00uM
- MAP3K7 (mitogen-activated protein kinase kinase kinase 7): 14.0% of control activity at 10.00uM
- MAP4K2 (mitogen-activated protein kinase kinase kinase kinase 2): 4.0% of control activity at 1.00uM; 5.0% of control activity at 10.00uM
- NUAK1 (NUAK family kinase 1): 1.0% of control activity at 10.00uM
- ROCK2 (Rho associated coiled-coil containing protein kinase 2): 14.0% of control activity at 10.00uM

Compound: BAY 61-3606
